Disease: frontotemporal dementia
Species: Homo sapiens
Database: Alliance of Genome Resources disease annotations
Description: A dementia characterized by progressive neuronal loss predominantly involving the frontal and/or temporal lobes of the brain resulting in a gradual and progressive decline in behavior or language.
Identifier: DOID:9255
Synonyms: DDPAC; disinhibition dementia parkinsonism amyotrophy complex; Disinhibition Dementia Parkinsonism Amytrophy Complex; Familial Pick's Disease; Familial Pick Disease; FLDEM
Parent terms: is a basal ganglia disease; is a Frontotemporal Lobar Degeneration
Child terms with annotated genes: inclusion body myopathy with Paget disease of bone and frontotemporal dementia (12); frontotemporal dementia 1 (2); amyotrophic lateral sclerosis type 6 (5); amyotrophic lateral sclerosis type 15 (4); amyotrophic lateral sclerosis type 22 (9); frontotemporal dementia 2 (2); Pick's disease (20); Frontotemporal Dementia and/or Amyotrophic Lateral Sclerosis (9)
Evidence codes: IAGP association of genotype and phenotype; IEA electronic annotation; IEP expression pattern; IMP mutant phenotype

Associated genes (15):
- BACE2 (beta-secretase 2): marker, IEP PMID:22074738
- C9orf72 (C9orf72-SMCR8 complex subunit): implicated via orthology, IEA based on alfa-1 (Cel)
- CHMP2B (charged multivesicular body protein 2B): implicated via orthology, IEA based on Chmp2b (Mmu) | implicated, IAGP PMID:16041373; IAGP PMID:19202337
- GRN (granulin precursor): implicated via orthology, IEA based on pgrn-1 (Cel) | implicated, IAGP PMID:16983685; IAGP PMID:18855025; IAGP PMID:16862116; 1 more
- LRRK2 (leucine rich repeat kinase 2): marker, IEP PMID:17639429
- MAP4 (microtubule associated protein 4): implicated via orthology, IEA based on ptl-1 (Cel)
- MAPT (microtubule associated protein tau): implicated, IAGP PMID:9641683; IAGP PMID:19766248; IMP PMID:16407562 | implicated via orthology, IEA based on tau (Dme)
- MOBP (myelin associated oligodendrocyte basic protein): implicated, IAGP PMID:24994843
- NEFL (neurofilament light chain): marker, IEP PMID:29391125
- TARDBP (TAR DNA binding protein): implicated via orthology, IEA based on TBPH (Dme), Tardbp (Mmu)
- TREM2 (triggering receptor expressed on myeloid cells 2): implicated via orthology, IEA based on Trem2 (Mmu)
- UBQLN1 (ubiquilin 1): implicated via orthology, IEA based on Ubqn (Dme)
- UBQLN2 (ubiquilin 2): implicated via orthology, IEA based on Ubqn (Dme)
- UBQLN4 (ubiquilin 4): implicated via orthology, IEA based on Ubqn (Dme)
- VCP (valosin containing protein): implicated via orthology, IEA based on TER94 (Dme), Vcp (Mmu)

Shown not to apply (2):
- CHMP2B : not implicated, IAGP PMID:16979267
- MAPT : not implicated, IAGP PMID:17386961

Further genes annotated to more specific terms (50):
- SNCA (synuclein alpha)
- TBK1 (TANK binding kinase 1)
- TUBB2A (tubulin beta 2A class IIa)
- MSI1 (musashi RNA binding protein 1)
- EGF (epidermal growth factor)
- TUBB3 (tubulin beta 3 class III)
- TUBA3E (tubulin alpha 3e)
- CHCHD10 (coiled-coil-helix-coiled-coil-helix domain containing 10)
- TUBAL3 (tubulin alpha like 3)
- TUBB8B (tubulin beta 8B)
- CHCHD2 (coiled-coil-helix-coiled-coil-helix domain containing 2)
- MSI2 (musashi RNA binding protein 2)
- MAP2K6 (mitogen-activated protein kinase kinase 6)
- TUBA3D (tubulin alpha 3d)
- TUBB (tubulin beta class I)
- TNF (tumor necrosis factor)
- TUBB8 (tubulin beta 8 class VIII)
- HNMT (histamine N-methyltransferase)
- FOS (Fos proto-oncogene, AP-1 transcription factor subunit)
- CHMP2A (charged multivesicular body protein 2A)
- CHCHD2P9 (coiled-coil-helix-coiled-coil-helix domain containing 2 pseudogene 9)
- TUBA1A (tubulin alpha 1a)
- TUBA3C (tubulin alpha 3c)
- GSTO2 (glutathione S-transferase omega 2)
- TAF15 (TATA-box binding protein associated factor 15)
- TUBB6 (tubulin beta 6 class V)
- TUBA4A (tubulin alpha 4a)
- HNRNPA1L2 (heterogeneous nuclear ribonucleoprotein A1 like 2)
- TUBA1B (tubulin alpha 1b)
- PSEN1 (presenilin 1)
- ANXA11 (annexin A11)
- TUBA8 (tubulin alpha 8)
- TUBB1 (tubulin beta 1 class VI)
- CREB1 (cAMP responsive element binding protein 1)
- TUBA1C (tubulin alpha 1c)
- PSMC5 (proteasome 26S subunit, ATPase 5)
- HNRNPA3 (heterogeneous nuclear ribonucleoprotein A3)
- GSTO1 (glutathione S-transferase omega 1)
- HNRNPA1L3 (heterogeneous nuclear ribonucleoprotein A1 like 3)
- ATF2 (activating transcription factor 2)
- TUBB2B (tubulin beta 2B class IIb)
- SQSTM1 (sequestosome 1)
- SNCB (synuclein beta)
- EWSR1 (EWS RNA binding protein 1)
- TUBB4A (tubulin beta 4A class IVa)
- HNRNPA1 (heterogeneous nuclear ribonucleoprotein A1)
- HNRNPA2B1 (heterogeneous nuclear ribonucleoprotein A2/B1)
- UBQLN3 (ubiquilin 3)
- TUBB4B (tubulin beta 4B class IVb)
- FUS (FUS DNA/RNA binding protein)
